GO term: negative regulation of ERK1 and ERK2 cascade
Species: Macaca mulatta
Database: Gene Ontology annotations
Description: Any process that stops, prevents, or reduces the frequency, rate or extent of signal transduction mediated by the ERK1 and ERK2 cascade.
Identifier: GO:0070373
Synonyms: down regulation of ERK1 and ERK2 cascade; down-regulation of ERK1 and ERK2 cascade; downregulation of ERK1 and ERK2 cascade; negative regulation of ERK1 and ERK2 signaling pathway; negative regulation of ERK1 and ERK2 signalling pathway; negative regulation of ERK1/2 cascade
Parent terms: is a negative regulation of MAPK cascade; is a regulation of ERK1 and ERK2 cascade
Regulates: negatively regulates ERK1 and ERK2 cascade
Aspect: biological process
Evidence codes: IBA biological aspect of ancestor; IEA electronic annotation; ISS sequence or structural similarity

Genes annotated directly (2):
- ADIPOQ (adiponectin, C1Q and collagen domain containing): involved in, IEA; ISS
- FLCN (folliculin): involved in, ISS

Genes annotated directly: involved in, IBA; IEA (6):
SPRED2 PTPN1 TNIP1 DUSP6 SPRED1 SPRY2

Genes annotated directly: involved in, IEA (26):
ATF3, DAB2IP, DLG1, DUSP10, DUSP26, DUSP29, DUSP4, EMILIN1, EPHA4, EPHB2, EZR, FBLN1, GPER1, GSTP1, LMO3, NHERF1, NLRP6, PHB1, PIN1, PSCA, PTPRC, PTPRR, RANBP9, SEMA6A, SYNJ2BP,
TLR4

Genes annotated directly: involved in, IBA (8):
- PTPN2 (protein tyrosine phosphatase non-receptor type 2)
- SPRY3 (sprouty RTK signaling antagonist 3)
- A0A5F8AGB5
- SPRY4 (sprouty RTK signaling antagonist 4)
- SPRY1 (sprouty RTK signaling antagonist 1)
- DUSP7 (dual specificity phosphatase 7)
- DUSP9 (dual specificity phosphatase 9)
- SPRED3 (sprouty related EVH1 domain containing 3)
